Organism: Homo sapiens
Source: MSigDB 2026.2.Hs, GO molecular function

Members (54):
ABCD1, SLC44A4, SLC25A19, SLC25A35, SLC35D4, SLC25A6, SLC25A24, SLC25A32, SLC35B4, SLC35B1, SLC35A4, SLC25A53, SLC25A16, SLC25A17, SLC17A9, SLC25A52, SLC25A25, SLC25A41, SLC37A2, PANX1, SLC25A5, SLC25A36, SPNS1, SLC35C1, SLC35G3,
ABCC11, SLC25A51, SLC46A2, MFSD2A, SLC35D2, SLC25A4, SLC25A42, SLC35D3, SLC35E3, SLC25A23, LRRC8A, SLC35A5, SLC37A4, SLC35B2, SLC25A31, ANKH, ABCC4, SLC35D1, SLC37A1, SLC25A43, SLC25A47, SLC25A33, ABCC5, SLC35A1, SLC35A3,
SLC35B3, SLC19A1, SLC35A2, SLC33A1

Set: GOMF_ORGANOPHOSPHATE_ESTER_TRANSMEMBRANE_TRANSPORTER_ACTIVITY
organophosphate ester transmembrane transporter activity
Exact source: GO:0015605
